Organism: Mus musculus
Source: Alliance of Genome Resources disease annotations
Evidence codes: IEA electronic annotation

Associated genes (1):
- Nxn (nucleoredoxin): implicated via orthology, IEA based on NXN (Hsa)

Disease: autosomal recessive Robinow syndrome 2
A Robinow syndrome characterized bypostnatal mesomelic short stature and relative macrocephaly as well as dysmorphic facial features, including frontal bossing, hypertelorism, prominent eyes, wide short nose with anteverted nares, and triangular mouth that has material basis in homozygous or compound heterozygous mutation in the NXN gene on chromosome 17p13.
Identifier: DOID:0060974
Synonyms: NXN-RELATED CONDITION; RRS2
Parent terms: is a autosomal recessive disease; is a Robinow syndrome
